microRNA set: GO0045332 phospholipid translocation
Species: Mus musculus
Database: miEAA, miRWalk GO mature

microRNAs (9):
mmu-miR-17-5p, mmu-miR-223-3p, mmu-miR-26a-5p, mmu-miR-301b-3p, mmu-miR-33-5p, mmu-miR-340-5p, mmu-miR-425-5p, mmu-miR-758-3p, mmu-miR-9-5p
